# positive regulation of catalytic activity

Organism: Candidozyma auris
Source: Gene Ontology annotations
Aspect: biological process
Evidence codes: IEA electronic annotation

Any process that activates or increases the activity of an enzyme.

Genes annotated directly (1):
- B9J08_004517: acts upstream of or within, IEA

Further genes annotated to more specific terms (7):
B9J08_000372, CJI97_003287, B9J08_001647, B9J08_004370, B9J08_003212, B9J08_000814, B9J08_004729

Identifier: GO:0043085
Synonyms: positive regulation of enzyme activity; up regulation of enzyme activity; up-regulation of enzyme activity; upregulation of enzyme activity
Parent terms: is a positive regulation of molecular function; is a regulation of catalytic activity
Child terms with annotated genes: positive regulation of hydrolase activity (4); positive regulation of ubiquitin-protein transferase activity (3)
